# flavonol 3-sulfotransferase activity

Organism: Rattus norvegicus
Source: Gene Ontology annotations
Aspect: molecular function
Evidence codes: IEA electronic annotation; ISO sequence orthology

Catalysis of the reaction: 3'-phospho-5'-adenylyl sulfate + quercetin = adenosine 3',5'-diphosphate + H+ + quercetin 3-sulfate.

Genes annotated directly (2):
- Sult1a1 (sulfotransferase family 1A member 1): enables, ISO
- Sult1e1 (sulfotransferase family 1E member 1): enables, IEA; ISO

Identifier: GO:0047894
Synonyms: 3'-phosphoadenylyl-sulfate:quercetin 3-sulfotransferase activity; flavonol 3-sulphotransferase activity
Parent terms: is a sulfotransferase activity
